Organism: Bos taurus
Source: Gene Ontology annotations
Aspect: biological process
Evidence codes: IBA biological aspect of ancestor

Genes annotated directly (1):
- PCARE (photoreceptor cilium actin regulator): involved in, IBA

GO term: protein localization to photoreceptor outer segment
A process in which a protein is transported to, or maintained in, a location within a photoreceptor outer segment.
Identifier: GO:1903546
Synonyms: protein localisation in photoreceptor outer segment; protein localisation to photoreceptor outer segment; protein localization in photoreceptor outer segment
Parent terms: is a protein localization to non-motile cilium
